ATF6B (activating transcription factor 6 beta)
Homo sapiens, ChEA3 tissue library, lung

Content: genes co-expressed with the factor in samples of this tissue

Co-expressed genes (300):
RGL2, DDR1, CLSTN1, GLYR1, RXRB, BAG6, CRACR2B, VPS52, CMTR1, BARX2, CREB3L4, AQP5, EPHB3, HIP1R, PPP1R1B, SOX13, APH1A, VTCN1, OTX1, VANGL2, UBN1, PIAS3, GLP1R, SOX10, OXGR1,
SLC4A11, KCNN4, PRR27, MELTF, CLDN10, FDCSP, FOXC1, SPTSSB, NPY1R, HOXC12, ERBB3, IL17RE, TRAF4, PBX2, IL17RC, NDRG2, TDRD5, PRELID3BP4, FAM3D, ROPN1B, SOX8, SLC39A7, C6orf89, RING1, EPCAM,
PPIL2, NET1, CALML5, PRLR, ROGDI, GNAS, EHMT2, ATAT1, SH2B1, ZBTB22, MBD6, PPP1R1A, PTPN23, CLPSL1, PRRC2A, ATP1A1, CDC42BPG, PRSS8, RP11-276H19.4, OR7E156P, APP, GABBR1, TMEM123, KRT23, MGRN1,
DVL3, LMO4, PATZ1, DMAP1, PADI2, RUSF1, CYB561, LEMD2, FBRS, TMEM94, SKIC2, ROPN1, PROM1, FAIM2, SLC5A8, DTNB, KRTAP21-1, AP000344.4, KCNS1, S100A1, SFRP1, WDR6, NECTIN4, TNK2, GTF2H4,
PPL, PLEKHB1, DSC2, HOXC13, EHF, CD24, SS18L1, RNF44, ELF5, CSN2, LSM14B, RANBP10, BRPF3, OR7E140P, TJAP1, AC024937.6, FBRSL1, LARGE2, TLX1, CDK5RAP3, PABPC1L, CD164, SERTAD4, DSP, GRHL1,
PRR14, ZNF783, HID1, STK11IP, MLLT6, ATP6V0A4, PALMD, BICDL2, CAMSAP3, PERP, KRT33A, TTYH1, ALDH5A1, WWP2, MIA, CRISPLD1, ODAM, ZMIZ2, ELAPOR1, SMARCD2, HOXC11, KCNK5, MAPK13, VSIG10L, CYTH2,
CES5AP1, CLK2, QARS, LAMP1, GDPD5, FOXP4, TEAD3, KAT2A, SPDEF, CLASRP, KMT2B, CCHCR1, NMRAL1, PRP4K, USP21, GBA2, OR2B8, PLXNB1, RP11-666A20.3, SLC35E2B, CHMP4B, OR7E149P, ZBTB12, SSH3, LSR,
PTPRF, AKAP1, CNKSR1, TMEM8B, NFE2L1, CSK, ST14, BNIP3P33, CCDC120, GGA3, BRD2, PTK7, SYT7, ZBTB7B, PAIP1, ANO8, MNMIP1, EHBP1L1, PICK1, GABRR1, ATL2, TAF1C, CHERP, RP11-2C24.9, PACS1,
EFNB3, UBALD1, ZNF692, DENND4B, NRBP2, MBOAT1, ESRP2, NAXD, SLC25A29, CDK11B, SF1, RNF220, VPS37C, PRR36, DNAJB2, KIFC2, TLE5, MT-ND3, CANT1, PHB1P4, ZNF444, MPND, ILRUN, DCAF8, GSTA3,
ARVCF, DDX39B, CHD3, MLLT1, JUP, NUMA1, TAF15, ITGA6, ZNF664, COL9A3, AC006449.1, AC006449.2, DHX16, ALDH3B2, CNNM4, MAGEF1, CHRM3, SLC35H1, KDM2A, TMEM259, NCSTN, TMEM214, RASGEF1C, HDAC7, PLXNB3,
PABPC1, TNK1, SP2, CALML6, HMGB3P24, TMEM63A, BASP1P1, CREBBP, ATXN2L, CCNL2, SNRNP70, ALDH9A1, ZNF76, USP19, INTS11, DLX4, ZNF768, DGCR2, SLC5A1, ZPLD1, TMEM132A, ENGASE, SLC41A3, HDAC10, MED25,
ATN1, SPACA4, RBBP8NL, C6orf141, UBQLN4, SYNGAP1, ELMO3, RTL10, POM121, PPM1L, KRTCAP3, MFSD6L, DDAH2, TMC4, FUS, SMTNL2, CDK18, TRIM26, ANAPC2, SREBF2, GIGYF1, SELENOV, DAG1, LTBP3, ZDHHC8
